Organism: Rattus norvegicus
Source: Gene Ontology annotations
Aspect: biological process
Evidence codes: IBA biological aspect of ancestor; IDA direct assay; IEA electronic annotation; IMP mutant phenotype; ISO sequence orthology; ISS sequence or structural similarity

Genes annotated directly (10):
- Brinp2 (BMP/retinoic acid inducible neural specific 2): involved in, IEA; IBA; ISO
- Mir21 (microRNA 21): acts upstream of, ISO
- Angel2 (angel homolog 2): involved in, IEA; ISO
- Brinp3 (BMP/retinoic acid inducible neural specific 3): involved in, IEA; ISS; IBA; ISO
- Hnf4a (hepatocyte nuclear factor 4, alpha): involved in, IDA PMID:15541721
- Heca (HECA ribonucleoprotein granule regulator): involved in, IEA; ISO
- Timp2 (TIMP metallopeptidase inhibitor 2): involved in, IDA PMID:15901773
- Brinp1 (BMP/retinoic acid inducible neural specific 1): involved in, IEA; IBA; ISO
- Gas1 (growth arrest-specific 1): acts upstream of or within, ISO | involved in, ISO
- Egfr (epidermal growth factor receptor): involved in, IMP PMID:14551192

Genes annotated directly: acts upstream of or within, ISO (9):
Abl1, Nle1, Rb1, Cts7, Btg4, Mad2l1, Bcl2, Btg3, Tp53

Genes annotated directly: involved in, ISO (8):
- Foxc1 (forkhead box C1)
- Mir134 (microRNA 134)
- Nherf1 (NHERF family PDZ scaffold protein 1)
- Pml (PML nuclear body scaffold)
- Ptpn3 (protein tyrosine phosphatase, non-receptor type 3)
- Scrib (scribble planar cell polarity protein)
- Tnf (tumor necrosis factor)
- Trim35 (tripartite motif-containing 35)

Further genes annotated to more specific terms (191):
Mre11, Kntc1, Mir29b-3, Trip13, Fzd3, Wac, Zfp36l1, Cdk1, Tom1l2, Dact1, Rad17, Nbn, Bub1b, Ints3, Mir193a, Myo16, Cdkn2b, Dgkz, Fbxo7, Mir26a1, Rad21, Rbl1, Rint1, E2f7, Fam107a,
Birc5, Cdk5rap3, Rad9a, Ovol1, Khdc3, Xpc, Eme1, Brca1, Ccnd1, Ccng1, Foxn3, Mtbp, Apc, Mir195, Zw10, Tpr, Prmt2, Chek1, Tsnax, Mir29b2, Fbxo31, Clspn, Bmp4, Rps27l, Cenpe,
Rpa2, Vps4a, Atm, Btn2a2, Chek2, Ttk, Hus1, Inhba, Blm, Triap1, Dlg1, Ctnnb1, Gpnmb, Rbm46, Zfp207, Hexim2, Atf2, Fzr1, Creb3l1, Wee1, Mir451a, Mad1l1, Mir16-2, Brsk1, Dcun1d3,
Mus81, Dtl, Mrnip, Kank2, Uimc1, Nop53, Babam1, Fgfr2, Bmp7, Plk3, Ctdsp1, Timeless, Cdk2ap2, Mbtps1, Chfr, Etaa1, Ctdspl, Jade1, Klhl22, Nme6, Cdkn2d, Zfp36l2, Taok2, Ppp2r3b, Taok1,
Muc1, Cdkn1b, Aurkb, Sde2, Cdkn1a, Meioc, C1h10orf90, Zwilch, Abraxas1, Msh2, Atr, Tpra1, Miip, Cacnb4, Tipin, Babam2, Mir30c1, Zfyve19, Tom1l1, Ctdsp2, Pkmyt1, Crlf3, Nek11, Ier3, Rgcc,
Brcc3, Brcc3dc, Ythdc2, Mir26b, Chmp4c, Mir19b2, Rad9b, Stk35, Fgfr3, Ticrr, Rbl2, Mir29a, Brsk2, Bub1, Mir137, Taok3, Zwint, Brd7, Zc3h12d, Gtpbp4, Usp44, Syf2, Mir30c2, Tex14, Mir15b,
Eme2, Inip, Ccl2, Plk1, Fbxo5, Fancd2, Setmar, Pabir1, Donson, Mbtps2, Cdc73, Ezh2, Prkdc, Nae1, Fhl1, Ik, Trex1, Nabp1, Foxo4, Spdl1, Nabp2, Slfn9, Zfp830, Mir19b1, Mbd4,
Gpr132, Rfwd3, Gjc2, Haspin, Pinx1, Pdik1l, Gmnn, Gigyf2, Cdc14b, Zfp655, Acvr1, Mir29b1, Pten, LOC134486336, Trim39, Klf4

GO term: negative regulation of mitotic cell cycle
Any process that stops, prevents or reduces the rate or extent of progression through the mitotic cell cycle.
Identifier: GO:0045930
Synonyms: down regulation of progression through mitotic cell cycle; down-regulation of progression through mitotic cell cycle; downregulation of progression through mitotic cell cycle; negative regulation of mitotic cell cycle progression; negative regulation of progression through mitotic cell cycle
Parent terms: is a regulation of mitotic cell cycle; is a negative regulation of cell cycle
Regulates: negatively regulates mitotic cell cycle
Child terms with annotated genes: mitotic cell cycle checkpoint signaling (109); negative regulation of mitotic nuclear division (35); negative regulation of mitotic cell cycle, embryonic (2); cell cycle switching, mitotic to meiotic cell cycle (4); negative regulation of mitotic cell cycle phase transition (165); negative regulation of mitotic cell cycle DNA replication (1)
